Gene set: esters
Species: Homo sapiens
Database: Harmonizome dataset GeneRIF Biological Term Annotations
Set type: biological term
Association: gene-biological term associations from literature-supported statements describing functions of genes
Measurement: association by literature curation

Genes (46):
- ABCB1 (ATP binding cassette subfamily B member 1)
- ABCD1 (ATP binding cassette subfamily D member 1)
- ACAT1 (acetyl-CoA acetyltransferase 1)
- ACHE (acetylcholinesterase (Yt blood group))
- AKT1S1 (AKT1 substrate 1)
- APOA1 (apolipoprotein A1)
- APOC1 (apolipoprotein C1)
- APOH (apolipoprotein H)
- BACE1 (beta-secretase 1)
- BCHE (butyrylcholinesterase)
- CASP3 (caspase 3)
- CDC42BPA (CDC42 binding protein kinase alpha)
- CDC42BPB (CDC42 binding protein kinase beta)
- CETP (cholesteryl ester transfer protein)
- CRAT (carnitine O-acetyltransferase)
- FGF2 (fibroblast growth factor 2)
- GCK (glucokinase)
- GPLD1 (glycosylphosphatidylinositol specific phospholipase D1)
- HIF1A (hypoxia inducible factor 1 subunit alpha)
- ITGB1 (integrin subunit beta 1)
- JUN (Jun proto-oncogene, AP-1 transcription factor subunit)
- LCAT (lecithin-cholesterol acyltransferase)
- LIPA (lipase A, lysosomal acid type)
- LRAT (lecithin retinol acyltransferase)
- LRP1 (LDL receptor related protein 1)
- MTOR (mechanistic target of rapamycin kinase)
- PCSK9 (proprotein convertase subtilisin/kexin type 9)
- PON1 (paraoxonase 1)
- PON2 (paraoxonase 2)
- PON3 (paraoxonase 3)
- PPARA (peroxisome proliferator activated receptor alpha)
- PPARG (peroxisome proliferator activated receptor gamma)
- PRKCA (protein kinase C alpha)
- PRKCB (protein kinase C beta)
- PRKCD (protein kinase C delta)
- PRKCE (protein kinase C epsilon)
- PRKCG (protein kinase C gamma)
- PRKCZ (protein kinase C zeta)
- PTGS2 (prostaglandin-endoperoxide synthase 2)
- RASGRP3 (RAS guanyl releasing protein 3)
- RGR (retinal G protein coupled receptor)
- RUNX1 (RUNX family transcription factor 1)
- SCARB2 (scavenger receptor class B member 2)
- SLC7A2 (solute carrier family 7 member 2)
- TRPA1 (transient receptor potential cation channel subfamily A member 1)
- YWHAQ (tyrosine 3-monooxygenase/tryptophan 5-monooxygenase activation protein theta)
